# leucine zipper domain binding (GO:0043522)

Organism: Homo sapiens
Source: miEAA, GO Annotations indirect mature

microRNAs (121):
- hsa-let-7a-5p
- hsa-let-7b-5p
- hsa-let-7c-5p
- hsa-let-7d-5p
- hsa-let-7e-5p
- hsa-let-7f-5p
- hsa-let-7g-5p
- hsa-let-7i-5p
- hsa-miR-101-5p
- hsa-miR-103a-3p
- hsa-miR-107
- hsa-miR-1179
- hsa-miR-1208
- hsa-miR-1226-3p
- hsa-miR-124-3p
- hsa-miR-124-5p
- hsa-miR-1247-3p
- hsa-miR-1252-3p
- hsa-miR-1267
- hsa-miR-1283
- hsa-miR-1301-3p
- hsa-miR-1306-5p
- hsa-miR-135a-3p
- hsa-miR-149-5p
- hsa-miR-151a-3p
- hsa-miR-17-5p
- hsa-miR-181b-2-3p
- hsa-miR-181b-3p
- hsa-miR-183-5p
- hsa-miR-186-3p
- hsa-miR-192-5p
- hsa-miR-196b-5p
- hsa-miR-197-3p
- hsa-miR-203b-3p
- hsa-miR-20a-5p
- hsa-miR-211-5p
- hsa-miR-2116-3p
- hsa-miR-214-3p
- hsa-miR-215-5p
- hsa-miR-216b-3p
- hsa-miR-218-5p
- hsa-miR-24-3p
- hsa-miR-25-3p
- hsa-miR-26b-5p
- hsa-miR-30a-5p
- hsa-miR-30b-5p
- hsa-miR-30c-5p
- hsa-miR-30d-5p
- hsa-miR-30e-5p
- hsa-miR-3178
- hsa-miR-32-5p
- hsa-miR-335-5p
- hsa-miR-342-3p
- hsa-miR-361-3p
- hsa-miR-3611
- hsa-miR-363-3p
- hsa-miR-3646
- hsa-miR-367-3p
- hsa-miR-3692-3p
- hsa-miR-3927-3p
- hsa-miR-4282
- hsa-miR-4307
- hsa-miR-4327
- hsa-miR-4420
- hsa-miR-4451
- hsa-miR-4458
- hsa-miR-4500
- hsa-miR-4530
- hsa-miR-455-3p
- hsa-miR-4645-3p
- hsa-miR-4680-5p
- hsa-miR-4691-5p
- hsa-miR-4732-5p
- hsa-miR-4733-5p
- hsa-miR-488-5p
- hsa-miR-493-3p
- hsa-miR-496
- hsa-miR-500a-5p
- hsa-miR-5047
- hsa-miR-524-3p
- hsa-miR-525-3p
- hsa-miR-548ag
- hsa-miR-548ai
- hsa-miR-548ba
- hsa-miR-548l
- hsa-miR-548n
- hsa-miR-5586-5p
- hsa-miR-5692a
- hsa-miR-570-5p
- hsa-miR-590-3p
- hsa-miR-591
- hsa-miR-592
- hsa-miR-597-5p
- hsa-miR-621
- hsa-miR-633
- hsa-miR-634
- hsa-miR-6499-3p
- hsa-miR-6499-5p
- hsa-miR-6512-5p
- hsa-miR-6516-5p
- hsa-miR-653-3p
- hsa-miR-653-5p
- hsa-miR-6760-3p
- hsa-miR-6781-5p
- hsa-miR-6792-3p
- hsa-miR-6799-5p
- hsa-miR-6831-5p
- hsa-miR-6869-5p
- hsa-miR-6879-3p
- hsa-miR-7156-3p
- hsa-miR-7158-3p
- hsa-miR-7845-5p
- hsa-miR-8066
- hsa-miR-8084
- hsa-miR-892a
- hsa-miR-92a-3p
- hsa-miR-92b-3p
- hsa-miR-93-5p
- hsa-miR-95-5p
- hsa-miR-96-5p
- hsa-miR-98-5p
